Organism: Homo sapiens
Source: Harmonizome dataset GO Biological Process Annotations 2025
Set type: biological process
Association: gene-biological process associations from curated gene annotations
Measurement: association by literature curation

Genes (42):
ACTL6A ACTL6B AKIRIN1 ARID1A ARID1B ARID2 BOC BRD7 BTG1 CSRP3 DPF3 HIF1AN IGFBP3 KAT5 LRRC8A MAPK14 MEF2C MUSTN1 MYF5 MYF6 MYOD1 MYOG PBRM1 PHF10 PLCB1
POTEF RANBP3L RBM24 RIPOR2 SMARCA2 SMARCA4 SMARCB1 SMARCC1 SMARCC2 SMARCD1 SMARCD2 SMARCD3 SMARCE1 SMYD1 SOX4 XKR8 ZFHX3

Gene list: positive regulation of myoblast differentiation
Any process that activates or increases the frequency, rate or extent of myoblast differentiation. A myoblast is a mononucleate cell type that, by fusion with other myoblasts, gives rise to the myotubes that eventually develop into skeletal muscle fibers. (Gene Ontology, GO_0045663)
Link: http://amigo.geneontology.org/amigo/term/GO:0045663
